Gene list: MYC
Species: Homo sapiens
Database: Harmonizome dataset Pathway Commons Protein-Protein Interactions
Description: v-myc avian myelocytomatosis viral oncogene homolog. The protein encoded by this gene is a multifunctional, nuclear phosphoprotein that plays a role in cell cycle progression, apoptosis and cellular transformation. It functions as a transcription factor that regulates transcription of specific target genes. Mutations, overexpression, rearrangement and translocation of this gene have been associated with a variety of hematopoietic tumors, leukemias and lymphomas, including Burkitt lymphoma. There is evidence to show that alternative translation initiations from an upstream, in-frame non-AUG (CUG) and a downstream AUG start site result in the production of two isoforms with distinct N-termini. The synthesis of non-AUG initiated protein is suppressed in Burkitt's lymphomas, suggesting its importance in the normal function of this gene. [provided by RefSeq, Jul 2008] (NCBI Entrez Gene Database, 4609)
Link: http://www.ncbi.nlm.nih.gov/gene/4609
Set type: interacting protein
Association: protein-protein associations from low-throughput or high-throughput protein-protein interaction data
Measurement: association by data aggregation

Genes (1631):
AASS ABCA1 ABCA9 ABCB1 ABCB10 ABCB6 ABCB7 ABCC4 ABCE1 ABI3 ABI3BP ABL1 ABRA ABT1 ACACA ACACB ACAD8 ACOT8 ACOX3 ACSS2 ACTB ACTC1 ACTG1 ACTL6A ACTR3
ADAM22 ADAMTS20 ADGRE5 ADIPOR1 ADNP AFAP1 AGK AGPAT1 AGPS AHCYL1 AHNAK AHNAK2 AIFM1 AIFM2 AIMP2 AJAP1 AKAP10 AKAP6 AKAP8 AKAP8L AKAP9 AKR7A2 AKR7A3 ALDH18A1 ALDH1B1
ALDH3A2 ALKBH1 ALOXE3 ALPK3 AMD1 AMMECR1 AMOTL2 ANAPC10 ANGPTL4 ANLN ANXA2 AP2A1 AP3D1 AP4B1 AP4E1 AP4M1 AP4S1 APBA3 APC APPL1 ARCN1 ARF1 ARF4 ARFGAP1 ARFIP2
ARFRP1 ARG1 ARHGEF2 ARHGEF7 ARID4A ARID4B ARID5B ARL1 ARL6IP5 ARMC6 ARPC4 ARPP19 ARRB2 ARSB ASAH1 ASB1 ASH2L ASPM ASS1 ATAD2 ATAD3B ATF4 ATF6 ATG12 ATM
ATP1A1 ATP2A2 ATP5F1B ATP5F1C ATP5F1E ATP5MC2 ATP5MF ATP5PO ATP6V1D ATP6V1H ATXN10 AUP1 AXIN1 AZIN1 B2M BAHCC1 BARD1 BAZ1B BCKDHA BCKDHB BCL11B BCL2 BCL2L11 BCR BICRA
BIN1 BIRC6 BLK BLOC1S1 BLZF1 BPTF BRCA1 BRCA2 BRD10 BRD3 BRD7 BRD8 BRWD1 BTAF1 BTBD1 BTN2A1 BTRC BUB1 BUD23 C1QBP C4A C9orf43 CACNA1G CACNB1 CACNG3
CACYBP CAD CALCOCO2 CALD1 CALM1 CALR CAMK2D CAPZA1 CARM1 CARS1 CAVIN1 CAVIN3 CBFB CBX5 CCDC6 CCM2L CCN1 CCNH CCNT1 CCT2 CCT3 CCT4 CCT5 CCT6A CCT7
CCT8 CD164 CD2AP CD6 CD74 CD79B CDC16 CDC25B CDC26 CDC42EP1 CDC6 CDCA7L CDK1 CDK16 CDK2 CDK4 CDK5 CDK5RAP2 CDK6 CDK8 CDK9 CDKL3 CDKN1A CDKN1B CDKN2A
CDR2 CDV3 CDYL CEBPA CEBPB CEBPZ CENPV CEP170 CEP55 CEP57 CEPT1 CFAP91 CFL1 CH25H CHAF1B CHCHD3 CHD1L CHD4 CHD5 CHERP CHST2 CHST7 CHTF18 CHUK CIAO1
CIB1 CIP2A CIRSR CISH CKAP4 CKS2 CLCN2 CLCN3 CLCN6 CLEC11A CLGN CLN3 CLSTN1 CNDP2 CNMD CNNM1 CNOT11 CNOT4 CNOT9 CNPY2 CNTN2 CNTN5 COG5 COIL COPB2
COPG1 COPG2 COPS2 COPS3 CORO1C COX15 COX4I1 COX7A2L COX7C CPSF1 CPSF2 CR2 CRADD CREB1 CREBBP CREBL2 CROCC CSDE1 CSE1L CSF1 CSF2RB CSMD2 CSNK2A1 CSNK2A2 CSPP1
CSTF3 CTBP1 CTDSP1 CTNND1 CTPS1 CTR9 CTSC CUL1 CUL4A CUL5 CUTA CWC27 CXXC1 CYB561D2 CYBA CYC1 CYP2U1 CYTH2 CYTIP DACT1 DAP3 DAXX DBI DBP DCAF11
DCAF8 DCLK1 DCTN1 DCTN3 DCTN4 DDB1 DDX1 DDX10 DDX17 DDX20 DDX24 DDX3X DDX41 DDX47 DDX5 DDX51 DDX52 DEF6 DEGS1 DENND3 DENND6B DGCR6 DHX15 DHX37 DHX58
DIABLO DIAPH3 DIMT1 DIP2B DIRAS2 DKK1 DMAC2L DMAP1 DMTF1 DNAAF5 DNAH8 DNAI1 DNAJA2 DNAJA3 DNAJB11 DNAJB12 DNAJB6 DNM2 DNMT3A DOCK7 DPAGT1 DPM1 DPM2 DPYSL3 DRG1
DSP DUOX1 DUSP11 DUSP15 DVL2 DYNC1H1 DYNC1LI1 DYNLRB1 E2F1 E2F4 E2F5 ECSIT ECT2 EEA1 EEF1E1 EEF1G EFNB1 EFTUD2 EHD3 EHHADH EIF2S1 EIF2S3 EIF3E EIF3I EIF3K
EIF4A1 EIF4E2 EIF4EBP2 EIF4ENIF1 EIF4H ELAVL1 ELF3 ELFN1 ELL ELOA ELOVL1 ELP1 EMC8 EMD ENO2 ENOPH1 ENTPD7 EP300 EP400 EPC1 EPC2 EPM2A EPPK1 ERBIN ERC1
ERCC3 ERCC6 ERLIN1 ERO1A ERO1B ERP44 ESR1 ETF1 ETFA ETV3 ETV6 EXO1 EXOC1 EXOC3 EXOC4 EXOSC1 EZH2 FADS3 FAF2 FAM117B FANCD2 FANCF FANCI FANCM FASTKD1
FASTKD2 FBL FBXO5 FBXO8 FBXW7 FBXW8 FERMT3 FHL2 FKBP11 FKBP1A FKBP2 FLNA FLOT2 FN1 FOSL1 FOSL2 FOXC2 FOXO3 FOXP1 FRMD6 FRMPD4 FRY FTSJ1 FXR2 FZD10
FZD5 FZR1 GABARAP GABPA GABRR1 GAD1 GAK GALC GALR3 GANAB GCDH GCFC2 GCHFR GCLC GCN1 GDAP1 GDE1 GEMIN2 GEMIN4 GEMIN5 GFPT1 GGH GIGYF2 GINS1 GINS2
GLRA3 GLT8D1 GLUD2 GLUL GMDS GMIP GNA12 GNB1L GNL1 GNL3 GNPAT GNS GOLGA5 GPN3 GPR132 GPR158 GPSM3 GPX2 GRK4 GSK3A GSK3B GSTO1 GTF2B GTF2F1 GTF2I
GTF3C1 GTF3C2 GTF3C3 GTF3C4 GTF3C5 H1-1 H2AC13 H2AC14 H2AC20 H2AC4 H2AC6 H2AX H2AZ1 H2BC11 H2BC13 H2BC14 H2BC15 H2BC17 H2BC21 H2BC7 H2BC9 H3-3A H3C2 H4C6 H6PD
HACL2 HADHB HARS1 HASPIN HAX1 HBP1 HCFC2 HDAC1 HDAC2 HDAC3 HDAC6 HEATR1 HEATR3 HEBP1 HELLS HELZ HERC2 HIF1A HIGD1A HIRA HK1 HLA-F HMG20A HMMR HNRNPA0
HNRNPA1 HNRNPA2B1 HNRNPC HNRNPF HNRNPK HNRNPU HNRNPUL1 HOOK2 HOXA10 HOXB5 HS3ST2 HSD17B4 HSF2BP HSP90AA1 HSP90B1 HSPA14 HSPA1B HSPA8 HSPA9 HSPB1 HSPD1 HSPE1 HSPH1 HTR1B HUWE1
ICA1 IDH3A IDH3B IDH3G IER2 IER5 IFI30 IFNAR1 IFNGR1 IGBP1 IGF2BP1 IGF2BP2 IGF2BP3 IGFBP1 IK IKBKG IKZF2 IL15 IL16 IL17C IL1B IL4R ILK IMMT ING1
INSM1 IPO11 IPO13 IPO4 IPO7 IPO9 IQCE IQGAP1 IQGAP2 IQGAP3 IRAK1 IRF3 IRS4 ITGAL ITGB3BP ITPR3 IVNS1ABP JARID2 JMY JRKL JUN KALRN KANK2 KARS1 KAT2A
KAT2B KAT5 KCNG3 KCNH4 KCNJ2 KCNN2 KDM1A KDM5A KDM5B KDM5C KEAP1 KHK KHSRP KIAA0319 KIDINS220 KIF11 KIF12 KIF15 KIF20A KIF20B KIF22 KIF25 KLF10 KLF4 KLHL5
KMT2A KNDC1 KPNA2 KPNA3 KPNA4 KPNB1 LAGE3 LAMP1 LAMTOR5 LANCL1 LAS1L LATS1 LBR LBX2 LCN12 LDHA LDOC1 LGALS1 LGALS7B LIMS1 LIPA LIPT1 LMNA LMO7 LNPEP
LONP1 LOX LRP1B LRPPRC LRRC59 LSM1 LSP1 LSR LTA4H LUZP1 LY86 LZTFL1 LZTR1 M6PR MACROH2A1 MAD2L1 MADD MAEA MAFF MAGEB10 MAGED2 MAGEF1 MAGI1 MAGOH MAN2A1
MANF MAP1A MAP2K1 MAP2K5 MAP2K7 MAP3K1 MAP3K4 MAP3K5 MAP3K7 MAP4K5 MAP7D1 MAPK1 MAPK10 MAPK11 MAPK12 MAPK13 MAPK14 MAPK15 MAPK3 MAPK6 MAPK7 MAPK8 MAPK9 MAPKAP1 MAPRE1
MAPRE2 MAPT MARS1 MAST4 MAT2A MAT2B MATN4 MATR3 MAX MBD3 MBD4 MBNL1 MCCC2 MCF2L2 MCM3 MCM4 MCM5 MCM7 MCTP2 MDH1 MDM4 MDN1 MED1 MED12 MED12L
MED14 MED16 MED17 MED20 MEN1 METTL1 METTL13 MFAP1 MFGE8 MFHAS1 MFNG MGAT2 MIB1 MICALL2 MIDEAS MIPEP MKLN1 MKNK1 MKRN1 MLH1 MLH3 MLX MMP15 MMP16 MMP8
MMS19 MNT MOCS3 MOGS MOK MPC1 MPHOSPH6 MRGBP MRPL14 MRPL40 MRPL53 MRPS22 MRPS34 MRPS35 MRTFA MRTO4 MSH2 MSH3 MSH6 MST1R MT2A MT3 MTF2 MTHFD1 MTHFD1L
MTOR MTRF1 MTTP MUC3A MUC5AC MXD1 MXI1 MYBBP1A MYCBP MYCBP2 MYO18A MYO1B MYO1D MYO5A MYO5C MYO9A MYO9B MZT2B NAA38 NABP2 NAGA NAGPA NAIP NAP1L1 NAV2
NAV3 NBR1 NCAPD3 NCAPG NCAPG2 NCBP1 NCBP2 NCOR1 NCOR2 NDUFA1 NDUFA2 NDUFA5 NDUFA6 NDUFA8 NDUFAF3 NDUFB2 NDUFB3 NDUFB4 NDUFB5 NDUFB6 NDUFS1 NDUFS2 NDUFS3 NDUFS6 NDUFV1
NEK11 NEK9 NFAT5 NFE2L2 NFIL3 NFKBIB NFS1 NFYB NFYC NGB NLRX1 NME1 NME7 NMI NNAT NOC2L NOG NOL11 NOL7 NOL9 NOMO2 NONO NOP56 NPC1L1 NPM1
NPR1 NPRL2 NPTX2 NR1D1 NR6A1 NRDC NRXN3 NUBP1 NUBP2 NUCB1 NUCLEOLIN NUDT6 NUFIP1 NUP133 NUP153 NUP188 NUP205 NUP54 NUP62 NUP88 NUP93 NUP98 NXT1 OAT OAZ1
OBSCN OCIAD1 OGA OPA1 OPHN1 ORMDL1 OSMR OTUD4 P3H1 P4HA1 PA2G4 PABIR2 PADI2 PAK2 PAK4 PALD1 PALS2 PARG PARP10 PARP2 PARP3 PCBP1 PCBP2 PCCA PCF11
PCM1 PCMT1 PCNA PCNP PCYT1A PDCD10 PDCD11 PDE4C PDE6D PDHA2 PDIA5 PDK1 PDK2 PDK3 PDLIM2 PDLIM4 PDLIM7 PDS5A PDS5B PDSS1 PDZD2 PELO PENK PER1 PEX11B
PEX16 PEX3 PEX6 PFDN2 PFDN5 PFKFB4 PFN1 PGAP1 PGD PHB2 PHF20 PHF6 PHLDB2 PIAS1 PIAS2 PIGF PIGP PIM1 PIN1 PITX2 PKM PKN2 PLA2G15 PLA2G4A PLA2G4B
PLA2G6 PLAGL2 PLAU PLEKHH1 PLK1 PLOD2 PLOD3 PML PMM2 PMPCB PMVK PNMA1 PNO1 POLD1 POLD4 POLE POLG POLH POLR1B POLR1C POLR1D POLR1H POLR2A POLR2B POLR2K
POLR3A POLR3G POLR3K POMT2 POP4 POU2F1 POU4F2 POU5F1 PPA1 PPA2 PPIA PPIP5K2 PPME1 PPP1CA PPP1CB PPP1R12A PPP1R15A PPP1R2 PPP1R3D PPP1R7 PPP2CA PPP2R1B PPP2R3B PPP2R5A PPP3CA
PPP5C PPP6C PPT1 PPT2 PRC1 PRDX1 PRDX5 PREP PREX2 PRG4 PRKAB1 PRKAB2 PRKAR1B PRKCSH PRKDC PRKRA PRMT5 PRPF6 PRPF8 PRPS2 PRPSAP1 PRR11 PRR3 PRRC2A PRRG4
PSAT1 PSMA1 PSMA2 PSMA3 PSMA4 PSMA5 PSMA7 PSMB1 PSMB3 PSMB4 PSMB5 PSMB7 PSMC1 PSMC2 PSMC3 PSMC4 PSMC5 PSMC6 PSMD10 PSMD14 PSMD2 PSMD3 PSMD4 PSMD5 PSMD7
PSMD8 PSME3 PSME4 PSMG1 PTBP1 PTDSS1 PTGER3 PTGES2 PTGES3 PTH2R PTOV1 PTP4A1 PTPA PTPN1 PTPN11 PTPN14 PTPN6 PTPRF PUDP PWP1 PYCARD PYCR1 PYCR2 QPCT QPCTL
RAB11A RAB11FIP5 RAB1A RAB35 RAB3A RAB3GAP2 RAB5IF RAB8A RABGEF1 RAC2 RAD50 RAD51AP1 RAD54L RAD9A RAF1 RAG1 RALGAPA1 RANBP2 RANBP3 RAP2B RAPGEF6 RARS1 RB1 RBBP8 RBFA
RBFOX2 RBL1 RBL2 RBM10 RBM15B RBM39 RBM4 RBM7 RBMS2 RBPJ RCL1 RCN1 RCOR3 RECQL RECQL5 RELA RFC1 RFC2 RFC3 RFC4 RFC5 RFX5 RFX7 RGL2 RGS16
RHEB RIDA RIF1 RIGI RIMS2 RIN3 RIOX1 RIOX2 RIPK2 RIPPLY3 RLN1 RNASET2 RNF115 RNF130 RNF141 RNF4 RNF7 RNFT1 RNGTT RNH1 RNPS1 ROBO2 RPL10 RPL11 RPL13
RPL15 RPL17 RPL18 RPL19 RPL26L1 RPL27 RPL27A RPL31 RPL32 RPL37 RPL5 RPL6 RPL8 RPLP1 RPN1 RPN2 RPP30 RPRD2 RPS13 RPS16 RPS19 RPS2 RPS20 RPS21 RPS25
RPS26 RPS27A RPS27L RPS29 RPS5 RPS6 RPS6KA2 RPS6KA5 RPS6KB1 RRAGA RRAS RRM1 RRP1B RRP9 RSL24D1 RUNX1 RUNX2 RUVBL1 RUVBL2 RXRB RXRG RXYLT1 SACS SAE1 SAMD9L
SAP130 SAP18 SAP30 SAP30BP SARS1 SAV1 SBNO2 SCAMP3 SCAND1 SCD SCLY SCML2 SCO1 SCO2 SDF2 SDF2L1 SDF4 SDHA SDHD SDK1 SEC11C SEC31B SEC61A1 SEC61B SEC62
SERP1 SERPINH1 SERTAD1 SET SETX SF3B1 SF3B3 SFSWAP SGO2 SGPL1 SH2D3C SH3BP4 SH3RF1 SHANK2 SHE SHOC2 SHPK SIGMAR1 SIPA1L3 SIRT1 SIRT2 SIRT5 SIRT6 SKIC2 SKP1
SKP2 SLC12A2 SLC1A2 SLC1A4 SLC22A3 SLC22A4 SLC25A1 SLC25A10 SLC25A11 SLC25A12 SLC25A13 SLC25A3 SLC25A40 SLC26A4 SLC2A1 SLC2A4 SLC30A4 SLC31A1 SLC35E3 SLC39A6 SLC39A7 SLC39A8 SLC43A1 SLC5A6 SLC6A2
SLC7A1 SLIT2 SMAD2 SMAD3 SMAD7 SMARCA2 SMARCA4 SMARCA5 SMARCAD1 SMARCB1 SMARCC1 SMARCC2 SMC1A SMC2 SMC3 SMC4 SMC6 SMO SMTN SMYD4 SNAPC1 SNAPC3 SNIP1 SNRNP200 SNRNP40
SNRNP70 SNRPA SNRPC SNRPD2 SNRPD3 SNRPF SNW1 SNX19 SNX3 SNX5 SOD1 SORBS1 SOX12 SOX2 SOX21 SP1 SP4 SPAG5 SPAG6 SPAG9 SPATA31E1 SPATA31H1 SPEG SPIB SPTLC1
SPTLC2 SQOR SQSTM1 SRD5A1 SREBF2 SRI SRP14 SRP54 SRP68 SRP9 SRPRA SRR SRRM2 SRSF11 SRSF2 SRSF5 SRSF7 SSB SSBP1 SSR1 SSR4 SSX2IP ST14 ST6GALNAC4 ST6GALNAC6
STAG2 STOM STUB1 STX10 STX16 STYXL1 SUCLG1 SUCLG2 SUGT1 SUMO2 SUPT16H SUPT3H SUPT5H SUZ12 SYK SYMPK SYNE1 SYPL1 TADA2A TADA3 TAF1 TAF10 TAF12 TAF1A TAF1B
TAF1C TAF2 TAF5 TAF5L TAF6L TAF9 TAGLN2 TBL2 TBP TCF12 TCF19 TCP1 TDG TENM2 TESK2 TEX2 TF TFAM TFAP2A TFAP2B TFAP2C TGIF2 THAP12 THOC1 THRAP3
TIAM1 TIMM17A TIMM22 TIMM44 TIMM8B TIMM9 TKT TLE3 TLL2 TMED10 TMEM131L TMEM187 TMEM33 TMF1 TMOD2 TMPO TMPRSS11A TMSB4X TNFAIP1 TNFRSF18 TNFRSF21 TNPO1 TNPO3 TNR TNS2
TONSL TOP1 TOP2A TOP2B TOPBP1 TP53 TP53BP1 TP73 TPH1 TPM2 TPP1 TPP2 TPR TPT1 TRABD2A TRAK1 TRAP1 TRAPPC3 TRIB1 TRIM21 TRIM23 TRIM24 TRIM25 TRIM28 TRIM33
TRIM44 TRIM6 TRIP12 TRIP13 TRMT13 TRMT1L TRMT6 TRPC4AP TRPM1 TRRAP TSC2 TSEN34 TSN TSPY2 TTC27 TTC33 TTC4 TTK TTN TUBA1A TUBA1B TUBA3C TUBA4A TUBA8 TUBB
TUBB3 TUBB6 TUBG1 TUBGCP2 TUBGCP4 TUFM TULP3 TUSC2 TUT4 TXN TYK2 TYMS U2AF1 U2SURP UBA1 UBA52 UBAC1 UBB UBC UBE2D3 UBE2G2 UBE2K UBE2L3 UBE2N UBE3C
UBL3 UBN1 UBQLN1 UBR2 UBTF UBXN1 UBXN8 UCHL1 ULBP1 UNC45A UQCR10 UQCRC2 UQCRFS1 USO1 USP1 USP10 USP11 USP22 USP28 USP36 USP4 USP48 USP9X USPL1 UST
UTP15 UXT VAMP1 VAPA VASP VCP VDAC2 VDAC3 VDR VGF VHL VPS29 VPS52 WASL WDFY3 WDR4 WDR46 WDR5 WDR77 WIPF1 XBP1 XDH XK XKRX XPO1
XPO5 XPO7 XPOT XRCC5 XRCC6 XRN1 XYLT1 YAF2 YBX1 YBX3 YEATS4 YIF1A YWHAB YWHAE YWHAH YWHAQ YY1 ZBTB17 ZBTB18 ZBTB40 ZC3H18 ZC3H7B ZDHHC3 ZFHX3 ZFP37
ZFPL1 ZKSCAN5 ZKSCAN8 ZMPSTE24 ZNF106 ZNF121 ZNF134 ZNF136 ZNF140 ZNF142 ZNF174 ZNF200 ZNF221 ZNF225 ZNF274 ZNF281 ZNF35 ZNF354B ZNF410 ZNF541 ZNF544 ZNF586 ZNF593 ZNF7 ZNF703
ZNF740 ZNF76 ZNF85 ZNHIT1 ZSCAN9 ZZEF1
